Organism: Homo sapiens
Source: Enrichr library lncHUB lncRNA Co-Expression
Set type: genes whose expression correlates most with the named gene across public RNA-seq samples
Resource: https://amp.pharm.mssm.edu/lnchub/

Genes (100):
- AMPD2 (adenosine monophosphate deaminase 2)
- APBA1 (amyloid beta precursor protein binding family A member 1)
- APLP1 (amyloid beta precursor like protein 1)
- ATL1 (atlastin GTPase 1)
- ATP1A3 (ATPase Na+/K+ transporting subunit alpha 3)
- BSCL2 (BSCL2 lipid droplet biogenesis associated, seipin)
- BTBD8 (BTB domain containing 8)
- CACNA2D1 (calcium voltage-gated channel auxiliary subunit alpha2delta 1)
- CALY (calcyon neuron specific vesicular protein)
- CAMK2B (calcium/calmodulin dependent protein kinase II beta)
- CAMK4 (calcium/calmodulin dependent protein kinase IV)
- CCDC184 (coiled-coil domain containing 184)
- CDH18 (cadherin 18)
- CDK5R2 (cyclin dependent kinase 5 regulatory subunit 2)
- CELF3 (CUGBP Elav-like family member 3)
- CELF4 (CUGBP Elav-like family member 4)
- CELF6 (CUGBP Elav-like family member 6)
- CHGA (chromogranin A)
- CHGB (chromogranin B)
- CHRNA3 (cholinergic receptor nicotinic alpha 3 subunit)
- CHRNB2 (cholinergic receptor nicotinic beta 2 subunit)
- CHRNB4 (cholinergic receptor nicotinic beta 4 subunit)
- CPLX2 (complexin 2)
- DBH (dopamine beta-hydroxylase)
- DDC (dopa decarboxylase)
- DISP2 (dispatched RND transporter family member 2)
- DMRTC1 (DMRT like family C1)
- DMRTC1B (DMRT like family C1B)
- DUSP26 (dual specificity phosphatase 26)
- DYNC1I1 (dynein cytoplasmic 1 intermediate chain 1)
- EEF1A2 (eukaryotic translation elongation factor 1 alpha 2)
- FAIM2 (Fas apoptotic inhibitory molecule 2)
- FAM163B (family with sequence similarity 163 member B)
- FNDC9 (fibronectin type III domain containing 9)
- FRRS1L (ferric chelate reductase 1 like)
- GARNL3 (GTPase activating Rap/RanGAP domain like 3)
- GPR22 (G protein-coupled receptor 22)
- GPR61 (G protein-coupled receptor 61)
- GPRASP1 (G protein-coupled receptor associated sorting protein 1)
- GPRASP2 (G protein-coupled receptor associated sorting protein 2)
- HAND2 (heart and neural crest derivatives expressed 2)
- HCN1 (hyperpolarization activated cyclic nucleotide gated potassium channel 1)
- IDS (iduronate 2-sulfatase)
- INA (internexin neuronal intermediate filament protein alpha)
- JPH4 (junctophilin 4)
- KIAA0513 (KIAA0513)
- MAB21L1 (mab-21 like 1)
- MADD (MAP kinase activating death domain)
- MAPRE3 (microtubule associated protein RP/EB family member 3)
- MARCHF4 (membrane associated ring-CH-type finger 4)
- MYT1L (myelin transcription factor 1 like)
- NAP1L5 (nucleosome assembly protein 1 like 5)
- NAPB (NSF attachment protein beta)
- NECAP1 (NECAP endocytosis associated 1)
- NLRP1 (NLR family pyrin domain containing 1)
- NYAP1 (neuronal tyrosine phosphorylated phosphoinositide-3-kinase adaptor 1)
- PAK3 (p21 (RAC1) activated kinase 3)
- PDZD8 (PDZ domain containing 8)
- PGAP4 (post-GPI attachment to proteins GalNAc transferase 4)
- PHOX2B (paired like homeobox 2B)
- PRLHR (prolactin releasing hormone receptor)
- PSD (pleckstrin and Sec7 domain containing)
- PTPRN (protein tyrosine phosphatase receptor type N)
- PTPRN2 (protein tyrosine phosphatase receptor type N2)
- RAB3A (RAB3A, member RAS oncogene family)
- RAB3C (RAB3C, member RAS oncogene family)
- RALYL (RALY RNA binding protein like)
- RGS4 (regulator of G protein signaling 4)
- RIMBP2 (RIMS binding protein 2)
- RIMS3 (regulating synaptic membrane exocytosis 3)
- RUNDC3A (RUN domain containing 3A)
- SCG2 (secretogranin II)
- SCG5 (secretogranin V)
- SEZ6L2 (seizure related 6 homolog like 2)
- SLC18A1 (solute carrier family 18 member A1)
- SLC18A2 (solute carrier family 18 member A2)
- SLC24A2 (solute carrier family 24 member 2)
- SLC8A2 (solute carrier family 8 member A2)
- SNAP91 (synaptosome associated protein 91)
- ST8SIA3 (ST8 alpha-N-acetyl-neuraminide alpha-2,8-sialyltransferase 3)
- STMN2 (stathmin 2)
- STX1A (syntaxin 1A)
- STXBP1 (syntaxin binding protein 1)
- STXBP5 (syntaxin binding protein 5)
- SVOP (SV2 related protein)
- SYP (synaptophysin)
- SYT1 (synaptotagmin 1)
- SYT4 (synaptotagmin 4)
- SYT5 (synaptotagmin 5)
- TAGLN3 (transgelin 3)
- TBX20 (T-box transcription factor 20)
- TCEAL6 (transcription elongation factor A like 6)
- TCEAL7 (transcription elongation factor A like 7)
- TERF2IP (TERF2 interacting protein)
- TMEM130 (transmembrane protein 130)
- TMEM179 (transmembrane protein 179)
- TSPYL4 (TSPY like 4)
- UNC13A (unc-13 homolog A)
- UNC80 (unc-80 subunit of NALCN channel complex)
- ZNF365 (zinc finger protein 365)

Gene list: STXBP5-AS1
